brain ischemia; myocardial infarction; stroke
Homo sapiens, Harmonizome dataset GAD Gene-Disease Associations

disease cluster belonging to disease group cardiovascular (Genetic Association Database)

Set type: disease
Association: gene-disease associations curated from genetic association studies
Measurement: genetic association by data aggregation from genome-wide association and other genetic association studies

Genes (10):
- TBXAS1 (thromboxane A synthase 1)
- AR (androgen receptor)
- ALOX15 (arachidonate 15-lipoxygenase)
- PTGES (prostaglandin E synthase)
- PTGS1 (prostaglandin-endoperoxide synthase 1)
- PTGIS (prostaglandin I2 synthase)
- ALOX12 (arachidonate 12-lipoxygenase, 12S type)
- PTGS2 (prostaglandin-endoperoxide synthase 2)
- ADRB2 (adrenoceptor beta 2)
- ALOX5AP (arachidonate 5-lipoxygenase activating protein)
